Relations of Homo sapiens SLFN13 in curated interaction databases, through Pathway Commons

SLFN13 interacts with ARFRP1 (BioGRID) [PMID 35844135]; ARL13B (BioGRID) [PMID 35844135]; KDM6B (BioGRID) [PMID 30224337]; SLFN5 (BioGRID) [PMID 33961781].